Elevated circulating pipecolic acid concentration
Homo sapiens, Human Phenotype Ontology gene annotations

The concentration of pipecolic acid in the blood circulation is above the upper limit of normal.

Identifier: HP:6000268
Synonyms: Hyperpipecolatemia; Pipecolic acid high in blood
Parent terms: is a Abnormal circulating monocarboxylic acid concentration

Genes with this phenotype in their diseases (1):
- ALDH7A1 (aldehyde dehydrogenase 7 family member A1): pyridoxine-dependent epilepsy caused by ALDH7A1 mutant (OMIM:266100, 2/2)
